Organism: Bos taurus
Source: Gene Ontology annotations
Aspect: biological process
Evidence codes: IBA biological aspect of ancestor; IEA electronic annotation

Genes annotated directly (4):
- AFF2: involved in, IBA
- AFF3: involved in, IBA
- POLR2B (RNA polymerase II subunit B): involved in, IBA
- SUPT5H (SPT5 homolog, DSIF elongation factor subunit): involved in, IEA

Further genes annotated to more specific terms (55):
- ASF1A (anti-silencing function 1A histone chaperone)
- ASF1B (anti-silencing function 1B histone chaperone)
- BRD2 (bromodomain containing 2)
- BRD3 (bromodomain containing 3)
- CDC73 (cell division cycle 73)
- CDK9 (cyclin dependent kinase 9)
- CTR9 (CTR9 homolog, Paf1/RNA polymerase II complex component)
- E1BJ20
- EAF1 (ELL associated factor 1)
- EAF2 (ELL associated factor 2)
- ELL (elongation factor for RNA polymerase II)
- ELL2 (elongation factor for RNA polymerase II 2)
- ELL3 (elongation factor for RNA polymerase II 3)
- ELOA (elongin A)
- ELOB (elongin B)
- ELOF1 (elongation factor 1)
- ENY2 (ENY2 transcription and export complex 2 subunit)
- EPOP (elongin BC and polycomb repressive complex 2 associated protein)
- G3MXN8
- G3X796
- GLYR1 (glyoxylate reductase 1 homolog)
- GTF2F1 (general transcription factor IIF subunit 1)
- GTF2F2 (general transcription factor IIF subunit 2)
- LEO1 (LEO1 homolog, Paf1/RNA polymerase II complex component)
- LOC112445119
- LOC132343864 (elongin-B-like)
- LOC511494 (uncharacterized LOC511494)
- PAF1 (PAF1 homolog, Paf1/RNA polymerase II complex component)
- PCID2 (PCI domain containing 2)
- POLR1A (RNA polymerase I subunit A)
- POLR1C (RNA polymerase I and III subunit C)
- POLR1D (RNA polymerase I and III subunit D)
- POLR1G (RNA polymerase I subunit G)
- POLR1H (RNA polymerase I subunit H)
- POLR2C (RNA polymerase II subunit C)
- POLR2E (RNA polymerase II, I and III subunit E)
- POLR2G (RNA polymerase II subunit G)
- POLR2H (RNA polymerase II, I and III subunit H)
- POLR2I (RNA polymerase II subunit I)
- POLR2K (RNA polymerase II, I and III subunit K)
- POLR2L (RNA polymerase II, I and III subunit L)
- POLR2M (RNA polymerase II subunit M)
- RAD54L2 (RAD54 like 2)
- SETD2 (SET domain containing 2, histone lysine methyltransferase)
- SKIC8 (SKI8 subunit of superkiller complex)
- SSRP1 (structure specific recognition protein 1)
- SUPT16H (SPT16 homolog, facilitates chromatin remodeling subunit)
- SUPT4H1 (SPT4 homolog, DSIF elongation factor subunit)
- SUPT6H
- TCEA1
- TCEA2
- TCEA3
- TCEANC2
- TEFM
- USP15 (ubiquitin specific peptidase 15)

GO term: DNA-templated transcription elongation
The extension of an RNA molecule after transcription initiation and promoter clearance at a DNA-dependent RNA polymerase promoter by the addition of ribonucleotides catalyzed by an RNA polymerase.
Identifier: GO:0006354
Synonyms: DNA-dependent transcription, elongation; DNA-templated transcription, elongation; transcription elongation, DNA-dependent; transcriptional elongation, DNA-dependent
Parent terms: is a RNA biosynthetic process; part of DNA-templated transcription
Child terms with annotated genes: maintenance of transcriptional fidelity during transcription elongation (1); transcription elongation by RNA polymerase I (9); transcription elongation by RNA polymerase II (51); transcription elongation by mitochondrial RNA polymerase (1)
